# netrin receptor activity involved in chemorepulsion

Organism: Macaca mulatta
Source: Gene Ontology annotations
Aspect: molecular function
Evidence codes: IEA electronic annotation

Combining with a netrin signal and transmitting the signal from one side of the membrane to the other to contribute to the directed movement of a motile cell away from a higher concentration of netrin.

Genes annotated directly (1):
- UNC5C (unc-5 netrin receptor C): enables, IEA

Identifier: GO:0005043
Synonyms: netrin receptor activity involved in negative chemotaxis; repulsive netrin receptor activity
Parent terms: is a netrin receptor activity
